Gene set: GOBP_OPTIC_NERVE_DEVELOPMENT
Species: Homo sapiens
Database: MSigDB 2026.2.Hs, GO biological process
Description: optic nerve development
Exact source: GO:0021554

Members (9):
ATOH7, CHRNB2, KCNA2, KCNC1, KCNC2, LPAR1, NKX2-2, PAX2, TMEM126A
